Organism: Candida parapsilosis CDC317
Source: Gene Ontology annotations
Aspect: molecular function
Evidence codes: IEA electronic annotation

Genes annotated directly (1):
- CPAR2_107710 (uncharacterized protein): enables, IEA

GO term: mRNA phosphatase activator activity
Binds to and increases the activity of mRNA phosphatase.
Identifier: GO:0170008
Parent terms: is a phosphatase activator activity
